collagen biosynthetic process
Macaca mulatta, Gene Ontology annotations

The chemical reactions and pathways resulting in the formation of collagen, any of a group of fibrous proteins of very high tensile strength that form the main component of connective tissue in animals. Collagen is highly enriched in glycine (some regions are 33% glycine) and proline, occurring predominantly as 3-hydroxyproline (about 20%).

Identifier: GO:0032964
Synonyms: collagen anabolism; collagen biosynthesis; collagen formation; collagen synthesis
Parent terms: is a biosynthetic process; is a collagen metabolic process
Aspect: biological process
Evidence codes: IBA biological aspect of ancestor; IEA electronic annotation

Genes annotated directly (1):
- TMEM131 (transmembrane protein 131): involved in, IBA; IEA

Genes annotated directly: involved in, IEA (9):
- ADAMTS3 (ADAM metallopeptidase with thrombospondin type 1 motif 3)
- COL1A1 (collagen type I alpha 1 chain)
- COL5A1 (collagen type V alpha 1 chain)
- P3H3 (prolyl 3-hydroxylase 3)
- PLOD1 (procollagen-lysine,2-oxoglutarate 5-dioxygenase 1)
- PLOD2 (procollagen-lysine,2-oxoglutarate 5-dioxygenase 2)
- PLOD3 (procollagen-lysine,2-oxoglutarate 5-dioxygenase 3)
- TRAM2 (translocation associated membrane protein 2)
- TRAPPC8 (trafficking protein particle complex subunit 8)
